mitochondrial respiratory complex II variant
Caenorhabditis elegans, WormBase phenotype annotations

The part of the respiratory chain that catalyzes the oxidation of succinate and connects the TCA cycle with the respiratory chain, differs in activity, composition, or organization, from that of controls.

Identifier: WBPhenotype:0002143
Synonyms: CO II variant; Complex II variant; Succinate dehydrogenase complex variant
Parent terms: is a mitochondrial respiratory chain variant

Genes whose perturbation gives this phenotype (2):
- gas-1 (putative NADH dehydrogenase): (allele) WBPaper00042217
- ucp-4 (UnCoupling Protein (mitochondrial substrate carrier)): (allele) WBPaper00040122
